LRP1 (Homo sapiens): relations recorded in MSigDB transcription factor motif sets

LRP1 has its expression controlled by AR; CEBPB; E2F1; EBF2; FOXF2; FOXM1; GATA1; GATA2; GATA3; GTF2A1; GTF2A2; HNF4A; HSF1; JUN; LEF1; MAFG; MAZ; MECOM; NFE2L1; NFE2L2; NR2F2; NRF1; PAX4; PITX2; PPARA.
LRP1 has its expression controlled by REPIN1; RREB1; SP1; SRY; STAT5A; TFAP2A; TFAP4; TP53; VDR; ZIC1; ZIC2; ZIC3.